Organism: Homo sapiens
Source: Harmonizome dataset CTD Gene-Chemical Interactions
Set type: chemical
Association: gene-chemical associations by manual literature curation
Measurement: association by literature curation

Genes (11):
- CAT (catalase)
- CASP9 (caspase 9)
- CYP2C9 (cytochrome P450 family 2 subfamily C member 9)
- GSTP1 (glutathione S-transferase pi 1)
- CASP3 (caspase 3)
- CTSB (cathepsin B)
- CASP8 (caspase 8)
- HEXB (hexosaminidase subunit beta)
- H2AX (H2A.X variant histone)
- SLC46A1 (solute carrier family 46 member 1)
- CASP7 (caspase 7)

Set: Pyrimethamine
Link: http://ctdbase.org/detail.go?type=chem&acc=D011739
